# Epithelial cells, Lung

Organism: Homo sapiens
Source: ScType database
Tissue: Lung

Expressed markers (4):
- ANPEP (alanyl aminopeptidase, membrane)
- EPCAM (epithelial cell adhesion molecule)
- IL10 (interleukin 10)
- IL6R (interleukin 6 receptor)
